GO term: regulation of synaptic vesicle cycle
Species: Drosophila melanogaster
Database: Gene Ontology annotations
Description: Any process that modulates the frequency, rate or extent of the synaptic vesicle cycle.
Identifier: GO:0098693
Parent terms: is a regulation of vesicle-mediated transport
Regulates: regulates synaptic vesicle cycle
Aspect: biological process
Evidence codes: IDA direct assay; IMP mutant phenotype

Genes annotated directly (3):
- dor (deep orange): involved in, IDA (occurs in neuromuscular junction) PMID:25422373; IMP (occurs in neuromuscular junction) PMID:25422373
- Blos1 (Biogenesis of lysosome-related organelles complex 1, subunit 1): involved in, IDA (occurs in neuromuscular junction) PMID:28317021; IMP (occurs in neuromuscular junction) PMID:28317021
- Pldn (Pallidin): involved in, IDA (occurs in neuromuscular junction) PMID:28317021; IMP (occurs in neuromuscular junction) PMID:28317021
